Phenotype: Irregular epiphyses of the metacarpals
Species: Homo sapiens
Database: Human Phenotype Ontology gene annotations
Description: Irregular radiographic opacity of the epiphyses of the metacarpals.
Identifier: HP:0009190
Synonyms: Irregular end part of the long bone of hand
Parent terms: is a Irregular epiphyses of the upper limbs; is a Abnormal metacarpal epiphysis morphology

Genes with this phenotype in their diseases (1):
- BPNT2 (3'(2'), 5'-bisphosphate nucleotidase 2): chondrodysplasia with joint dislocations, gPAPP type (OMIM:614078, 1/4)
